GO term: regulation of microglial cell migration
Species: Rattus norvegicus
Database: Gene Ontology annotations
Description: Any process that modulates the frequency, rate or extent of microglial cell migration.
Identifier: GO:1904139
Parent terms: is a regulation of glial cell migration; is a regulation of macrophage migration
Regulates: regulates microglial cell migration
Child terms with annotated genes: negative regulation of microglial cell migration (2); positive regulation of microglial cell migration (6)
Aspect: biological process
Evidence codes: ISO sequence orthology; ISS sequence or structural similarity

Genes annotated directly (1):
- P2ry12 (purinergic receptor P2Y12): involved in, ISS; ISO

Further genes annotated to more specific terms (7):
- Cx3cr1 (C-X3-C motif chemokine receptor 1)
- Ptger2 (prostaglandin E receptor 2)
- Cx3cl1 (C-X3-C motif chemokine ligand 1)
- Trem2 (triggering receptor expressed on myeloid cells 2)
- P2rx4 (purinergic receptor P2X 4)
- Stap1 (signal transducing adaptor family member 1)
- Csf1 (colony stimulating factor 1)
